Prolonged PQ Interval MP:0011953
Mus musculus, Enrichr library MGI Mammalian Phenotype Level 4 2024

Set type: genes associated with a phenotype
Resource: http://www.informatics.jax.org/

Genes (9):
- Cacna1g (calcium channel, voltage-dependent, T type, alpha 1G subunit)
- Cap2 (cyclase associated actin cytoskeleton regulatory protein 2)
- Gja5 (gap junction protein, alpha 5)
- Hyls1 (HYLS1, centriolar and ciliogenesis associated)
- Kctd19 (potassium channel tetramerisation domain containing 19)
- Nkx2-5 (NK2 homeobox 5)
- Scarb1 (scavenger receptor class B, member 1)
- Scn5a (sodium channel, voltage-gated, type V, alpha)
- Tbx5 (T-box 5)
